# cephalic sensillum morphology variant

Organism: Caenorhabditis elegans
Source: WormBase phenotype annotations

Animals exhibit variations in the quantity, structure or organization of any component of a specialized sensory organ in the head that contains a CEP receptor neuron, compared to control. In C. elegans, cells in these organs are refractory to FITC dye uptake.

Genes whose perturbation gives this phenotype (12):
- cat-6 (Protein kinase domain-containing protein): (allele) WBPaper00000932
- che-11 (WD_REPEATS_REGION domain-containing protein): (allele) WBPaper00000932
- che-13 (Intraflagellar transport protein che-13): (allele) WBPaper00000932
- che-14 (SSD domain-containing protein): (allele) WBPaper00000932
- che-2 (WD_REPEATS_REGION domain-containing protein): (allele) WBPaper00000932
- che-3 (Cytoplasmic dynein 2 heavy chain 1): (allele) WBPaper00000503; (allele) WBPaper00000932
- daf-10 (Intraflagellar transport protein 122 homolog): (allele) WBPaper00000503; (allele) WBPaper00000932
- mec-8 (RRM domain-containing protein): (allele) WBPaper00000932
- osm-1 (Intraflagellar transport protein osm-1): (allele) WBPaper00000932
- osm-5 (Intraflagellar transport protein 88 homolog): (allele) WBPaper00000932
- osm-6 (Intraflagellar transport protein 52 C-terminal domain-containing protein): (allele) WBPaper00000932
- vab-1 (Ephrin receptor 1): (allele) WB:WBVar00142901; (allele) WB:WBVar00143715; (allele) WB:WBVar00144496

Identifier: WBPhenotype:0001530
Parent terms: is a sensillum morphology variant
